Organism: Homo sapiens
Source: Harmonizome dataset InterPro Predicted Protein Domain Annotations
Set type: protein domain
Association: protein-protein domain associations by sequence similarity to domain signatures
Measurement: association by computational motif search

Genes (10):
CD48, SLAMF8, CD84, CD2, SLAMF6, SLAMF1, LY9, CD244, SLAMF9, SLAMF7

Set: Signalling lymphocyte activation molecule family receptors
Link: https://www.ebi.ac.uk/interpro/entry/IPR015631
